neurilemmoma
Caenorhabditis elegans, Alliance of Genome Resources disease annotations

A neuroma that is characterized as a benign nerve sheath tumor that is composed of Schwann cells.

Identifier: DOID:3192
Synonyms: benign neurilemmoma; MPNST; neurilemmomas; neurilemmosarcoma; neurilemoma; neurinoma
Parent terms: is a cell type benign neoplasm; is a neuroma
Child terms with annotated genes: acoustic neuroma (45); schwannomatosis (3); peripheral nerve schwannoma (1)
Evidence codes: IEA electronic annotation

Associated genes (9):
- nfm-1 (FERM domain-containing protein): implicated via orthology, IEA based on NF2 (Hsa)
- srp-8 (Serpin domain-containing protein): marker via orthology, IEA based on SERPINE1 (Hsa)
- ver-4 (Tyrosine-protein kinase receptor ver-4): marker via orthology, IEA based on KDR (Hsa)
- srp-2 (Serpin domain-containing protein): marker via orthology, IEA based on SERPINE1 (Hsa)
- Y53F4B.9 (AAA+ ATPase domain-containing protein): marker via orthology, IEA based on ATAD5 (Hsa)
- ver-3 (Tyrosine-protein kinase receptor ver-3): marker via orthology, IEA based on KDR (Hsa)
- ceh-34 (Homeobox protein ceh-34): marker via orthology, IEA based on SIX1 (Hsa)
- ceh-33 (Homeobox protein ceh-33): marker via orthology, IEA based on SIX1 (Hsa)
- ver-1 (Protein ver-1): marker via orthology, IEA based on KDR (Hsa)

Further genes annotated to more specific terms (46):
- cav-1 (Caveolin;Caveolin-1)
- cav-2 (Caveolin-2)
- cki-2 (Cyclin-dependent kinase inhibitor domain-containing protein)
- coq-6 (Ubiquinone biosynthesis monooxygenase COQ6, mitochondrial)
- cyp-23A1 (CYtochrome P450 family)
- cyp-33A1 (CYtochrome P450 family)
- cyp-33B1 (CYtochrome P450 family)
- cyp-33C1 (CYtochrome P450 family)
- cyp-33C11 (CYtochrome P450 family)
- cyp-33C12 (CYtochrome P450 family)
- cyp-33C2 (CYtochrome P450 family)
- cyp-33C3 (CYtochrome P450 family)
- cyp-33C4 (CYtochrome P450 family)
- cyp-33C5 (CYtochrome P450 family)
- cyp-33C6 (CYtochrome P450 family)
- cyp-33C7 (CYtochrome P450 family)
- cyp-33C8 (CYtochrome P450 family)
- cyp-33C9 (CYtochrome P450 family)
- cyp-33D1 (CYtochrome P450 family)
- cyp-33D3 (CYtochrome P450 family)
- cyp-33E1 (CYtochrome P450 family)
- cyp-33E2 (CYtochrome P450 family)
- cyp-34A1 (CYtochrome P450 family)
- cyp-34A10 (CYtochrome P450 family)
- cyp-34A2 (CYtochrome P450 family)
- cyp-34A5 (CYtochrome P450 family)
- cyp-34A6 (CYtochrome P450 family)
- cyp-34A7 (CYtochrome P450 family)
- cyp-34A8 (CYtochrome P450 family)
- cyp-34A9 (CYtochrome P450 family)
- cyp-35A1 (CYtochrome P450 family)
- cyp-35A2 (CYtochrome P450 family)
- cyp-35A3 (CYtochrome P450 family)
- cyp-35A4 (CYtochrome P450 family)
- cyp-35A5 (CYtochrome P450 family)
- cyp-35B1 (CYtochrome P450 family)
- cyp-35B2 (CYtochrome P450 family)
- cyp-35B3 (CYtochrome P450 family)
- cyp-35C1 (CYtochrome P450 family)
- cyp-35D1 (putative cytochrome P450 cyp-35D1)
- cyp-36A1 (putative cytochrome P450 CYP36A1)
- dach-1 (CYtochrome P450 family)
- egl-15 (Myoblast growth factor receptor egl-15;receptor protein-tyrosine kinase)
- jmjd-2 (Lysine-specific demethylase 4)
- snfc-5 (SWI/SNF Subunit INI1 DNA binding domain-containing protein)
- xpd-1 (General transcription and DNA repair factor IIH helicase subunit XPD)
